# PMC8415912-DataSheet 1.docx-0-ABL1 ABL1

Organism: Homo sapiens
Source: Enrichr library Rummagene kinases
Set type: gene sets mined from supplementary tables of open-access papers
Resource: https://rummagene.com/

Genes (33):
TNFAIP3, UGT1A1, ERCC1, IL2RB, SRSF2, ARID1B, MED12, SOCS1, CYP2C18, CD79B, PPM1D, BMP7, HAX1, CTCF, JAK3, CBL, NOTCH1, PHF6, CHD2, SLC22A1, FAT1, ZMYM3, CYP2C9, DHX15, GATA2,
SBDS, NTRK1, BCL11B, RAD21, KMT2D, STIM1, DOK5, CYP2C19

Study: PMC8415912
